Relations of Homo sapiens NOM1 in curated interaction databases, through Pathway Commons

NOM1 interacts with ACTB (IntAct) [PMID 21576267]; ARL16 (BioGRID) [PMID 35844135]; AURKAIP1 (IntAct/BioGRID) [PMID 29568061]; B2M (IntAct) [PMID 28169297]; BARD1 (BioGRID) [PMID 22990118]; BRD4 (BioGRID) [PMID 30554943]; BRD7 (BioGRID) [PMID 30940648]; C1QBP (BioGRID) [PMID 32877691, 33961781]; CACTIN (BioGRID) [PMID 33961781]; CFTR (IntAct) [PMID 36012204]; CHCHD2 (BioGRID) [PMID 33961781]; CHD4 (BioGRID) [PMID 28977666]; CIC (BioGRID) [PMID 29844126]; CLEC16A (BioGRID) [PMID 36538041]; CTCF (IntAct/BioGRID) [PMID 34591612]; CXCR4 (BioGRID) [PMID 33961781]; DDRGK1 (BioGRID) [PMID 32807901]; DDX24 (BioGRID) [PMID 35864588]; DHX40 (BioGRID) [PMID 34079125]; DOT1L (BioGRID) [PMID 35850772]; EED (BioGRID) [PMID 24457600]; EEF1D (IntAct) [PMID 20195357]; EGLN3 (BioGRID) [PMID 26972000]; EIF4A3 (IntAct/BioGRID) [PMID 21576267, 29395067, 35271311]; EPHA6 (IntAct/BioGRID) [PMID 35384245].
NOM1 interacts with ESR1 (IntAct/BioGRID) [PMID 31527615]; EZH2 (BioGRID) [PMID 27634302, 36517590]; FBL (IntAct/BioGRID) [PMID 26186194, 28514442, 29568061, 33961781]; FBXW7 (BioGRID) [PMID 33658012]; FGFBP1 (BioGRID) [PMID 33961781]; FOXA1 (BioGRID) [PMID 27926873]; GABARAPL2 (IntAct) [PMID 20562859]; GPR182 (BioGRID) [PMID 33961781]; GPR45 (BioGRID) [PMID 33961781]; GRWD1 (BioGRID) [PMID 29991511]; GTF3C2 (BioGRID) [PMID 33961781]; H1-1 (BioGRID) [PMID 33961781]; H1-4 (BioGRID) [PMID 33961781]; H1-7 (BioGRID) [PMID 33961781]; H4C1 (BioGRID) [PMID 30804502]; H4C11 (BioGRID) [PMID 30804502]; H4C12 (BioGRID) [PMID 30804502]; H4C13 (BioGRID) [PMID 30804502]; H4C14 (BioGRID) [PMID 30804502]; H4C15 (BioGRID) [PMID 30804502]; H4C16 (BioGRID) [PMID 30804502]; H4C2 (BioGRID) [PMID 30804502]; H4C3 (BioGRID) [PMID 30804502]; H4C4 (BioGRID) [PMID 30804502]; H4C5 (BioGRID) [PMID 30804502].
NOM1 interacts with H4C6 (BioGRID) [PMID 30804502]; H4C8 (BioGRID) [PMID 30804502]; H4C9 (BioGRID) [PMID 30804502]; HSPA1A (IntAct) [PMID 21576267]; HSPA1B (IntAct) [PMID 21576267]; IPO5 (BioGRID) [PMID 35271311]; JUN (IntAct) [PMID 25609649]; KRR1 (BioGRID) [PMID 33961781]; LIN28A (BioGRID) [PMID 33961781]; LUC7L (BioGRID) [PMID 33961781]; LYAR (BioGRID) [PMID 33961781]; MAGEB2 (BioGRID) [PMID 33961781]; MAGED2 (BioGRID) [PMID 33961781]; MAPK7 (IntAct/BioGRID) [PMID 32707033]; MCM2 (BioGRID) [PMID 25963833]; MEN1 (BioGRID) [PMID 35850772]; MFSD4A (BioGRID) [PMID 33961781]; MGARP (BioGRID) [PMID 33961781]; MYBBP1A (BioGRID) [PMID 33961781]; MYCN (BioGRID) [PMID 35013218]; NAP1L1 (IntAct) [PMID 21576267]; NCF1 (IntAct/BioGRID) [PMID 30833792]; NEIL1 (BioGRID) [PMID 33961781]; NEUROG3 (BioGRID) [PMID 33961781]; NGDN (IntAct/BioGRID) [PMID 32296183].
NOM1 interacts with NIFK (BioGRID) [PMID 34079125]; NOP56 (BioGRID) [PMID 34079125]; NPM1 (BioGRID) [PMID 33961781]; NTRK1 (BioGRID) [PMID 25921289]; OGT (BioGRID) [PMID 32994395]; OPRM1 (IntAct/BioGRID) [PMID 28514442, 33961781]; PASK (BioGRID) [PMID 24778252]; PAXIP1 (BioGRID) [PMID 22990118]; PHF10 (BioGRID) [PMID 33961781]; PNKP (BioGRID) [PMID 17353931]; PNMA8A (BioGRID) [PMID 33961781]; POLR1E (BioGRID) [PMID 34079125]; PPP1CA (IntAct/BioGRID/HPRD) [PMID 15231748]; PPP1R15A (IntAct) [PMID 29109149]; PRKRA (BioGRID) [PMID 33961781]; PSMC4 (BioGRID) [PMID 35271311]; RAF1 (BioGRID) [PMID 36244648]; RARA (BioGRID) [PMID 33961781]; RBM23 (BioGRID) [PMID 33961781]; RBM4B (BioGRID) [PMID 33961781]; RC3H2 (BioGRID) [PMID 30209976]; RECQL4 (BioGRID) [PMID 29229926]; RICTOR (BioGRID) [PMID 35973513]; RNF113A (BioGRID) [PMID 35819319]; RNF2 (BioGRID) [PMID 24457600].
NOM1 interacts with RNF220 (BioGRID) [PMID 33961781]; RNF4 (BioGRID) [PMID 29180619]; RPL11 (IntAct/BioGRID) [PMID 21576267, 33961781]; RPL12 (IntAct) [PMID 21576267]; RPL13 (IntAct/BioGRID) [PMID 21576267, 33961781]; RPL14 (BioGRID) [PMID 33961781]; RPL23A (IntAct) [PMID 21576267]; RPL24 (IntAct) [PMID 21576267]; RPL27A (IntAct) [PMID 21576267]; RPL3 (IntAct/BioGRID) [PMID 21576267, 33961781]; RPL31 (BioGRID) [PMID 34079125]; RPL4 (BioGRID) [PMID 33961781]; RPL6 (IntAct) [PMID 21576267]; RPL7 (IntAct) [PMID 21576267]; RPL7A (IntAct/BioGRID) [PMID 21576267, 33961781]; RPL8 (IntAct) [PMID 21576267]; RPLP0 (IntAct/BioGRID) [PMID 21576267, 33961781]; RPS10 (BioGRID) [PMID 33961781]; RPS14 (IntAct) [PMID 21576267]; RPS19 (BioGRID) [PMID 33961781]; RPS2 (IntAct/BioGRID) [PMID 21576267, 26186194, 33961781]; RPS24 (BioGRID) [PMID 34079125]; RPS3 (IntAct) [PMID 21576267]; RPS6 (IntAct/BioGRID) [PMID 21576267, 29568061, 33961781]; RPS8 (IntAct/BioGRID) [PMID 21576267, 33961781].
NOM1 interacts with RPS9 (BioGRID) [PMID 33961781]; RPSA (IntAct) [PMID 21576267]; RRP1B (IntAct) [PMID 20926688]; RRP8 (BioGRID) [PMID 33961781]; S1PR4 (BioGRID) [PMID 33961781]; SLC15A3 (IntAct/BioGRID) [PMID 30833792]; SLC16A11 (IntAct) [PMID 28666119]; SLC2A4 (BioGRID) [PMID 33961781]; SNAI1 (BioGRID) [PMID 29331416]; SOX2 (IntAct/BioGRID) [PMID 23667531, 34732716]; SPRTN (BioGRID) [PMID 33567341]; SRP14 (BioGRID) [PMID 33961781]; SRPK2 (IntAct/BioGRID) [PMID 32296183]; SRSF6 (BioGRID) [PMID 33961781]; STAU1 (BioGRID) [PMID 36232890]; SURF6 (BioGRID) [PMID 33961781]; SUZ12 (BioGRID) [PMID 27634302]; TFCP2 (IntAct/BioGRID) [PMID 20195357]; TIPARP (BioGRID) [PMID 35439318]; TNFRSF13B (BioGRID) [PMID 33961781]; TNFSF14 (BioGRID) [PMID 33961781]; TRIM67 (BioGRID) [PMID 36215168]; TUBA1C (IntAct) [PMID 21576267]; TUBB (IntAct) [PMID 21576267]; UBE2O (BioGRID) [PMID 34921745].
NOM1 interacts with USP7 (BioGRID) [PMID 36243803]; UTP25 (BioGRID) [PMID 33961781]; VIRMA (BioGRID) [PMID 29507755]; YTHDC1 (BioGRID) [PMID 34048709]; ZBTB2 (BioGRID) [PMID 33301849]; ZC3H10 (BioGRID) [PMID 33961781]; ZFP91 (BioGRID) [PMID 33961781]; ZNF346 (BioGRID) [PMID 33961781]; ZNF579 (BioGRID) [PMID 33961781]; ZNF668 (BioGRID) [PMID 33961781]; ZRANB1 (BioGRID) [PMID 35944360].